DEAD/H-box RNA helicase binding
Arabidopsis thaliana, Gene Ontology annotations

Binding to a DEAD/H-box RNA helicase.

Identifier: GO:0017151
Parent terms: is a enzyme binding
Aspect: molecular function
Evidence codes: ISS sequence or structural similarity; TAS traceable author statement

Genes annotated directly (2):
- PRH75 (DEAD box RNA helicase (PRH75)): enables, ISS PMID:9121476
- RH1 (RNA helicase 1): enables, TAS PMID:9358062
